Organism: Schizosaccharomyces pombe
Source: PomBase single-locus phenotype annotations

Genes whose perturbation gives this phenotype (6):
- kpa1 (DinB-like DNA repair polymerase kappa): kpa1delta (deletion, microscopy) PMID:20404181
- csk1 (cyclin-dependent kinase-activating kinase Csk1): csk1delta (deletion, microscopy) PMID:18231579
- rad8 (ATP-dependent chromatin remodeller/ubiquitin-protein ligase E3 Rad8): rad8delta (deletion, microscopy) PMID:26652183
- rhp18 (postreplication repair E3 ubiquitin-protein ligase): rhp18delta (deletion, microscopy) PMID:26652183
- rad51 (RecA family recombinase RAD51): rad51delta (deletion, microscopy) PMID:26652183
- eso1 (mitotic cohesin N-acetyltransferase/DNA polymerase eta Eso1 fusion protein): eso1-D147N (amino_acid_mutation, Not assayed or wild type, microscopy) PMID:20404181

Phenotype: increased duration of mitotic DNA damage checkpoint during cellular response to UV
A cell cycle checkpoint phenotype in which the duration of cell cycle arrest or delay due to regulation by any mitotic DNA damage checkpoint is greater than in wild type during a cellular response to ultraviolet light.
Identifier: FYPO:0003445
Synonyms: delayed DNA damage checkpoint deactivation during cellular response to UV; prolonged DNA damage checkpoint during cellular response to UV
Parent terms: is a increased duration of mitotic DNA damage checkpoint; is a abnormal mitotic DNA damage checkpoint during cellular response to UV
Child terms with annotated genes: increased duration of mitotic DNA damage checkpoint during cellular response to UV during mitotic S phase (2)
